cone-rod dystrophy 22
Homo sapiens, Rat Genome Database disease ontology annotations

A cone-rod dystrophy that is characterized by loss of central vision due to cone photoreceptor degeneration, with onset of symptoms ranging from the first to fifth decades of life and that has material basis in homozygous mutation in the TLCD3B gene on chromosome 16p11.

Identifier: DOID:0081448
Synonyms: CORD22
Parent terms: is a cone-rod dystrophy; is a autosomal recessive disease
Evidence codes: IAGP association of genotype and phenotype; ISS sequence or structural similarity

Genes annotated directly (1):
- TLCD3B (TLC domain containing 3B): IAGP from ClinVar; IAGP from OMIM; ISS from MouseDO
